Organism: Homo sapiens
Source: DSigDB
Evidence: PubChem bioassay activity

Targets (80):
- ADAM10 (ADAM metallopeptidase domain 10)
- ADRB2 (adrenoceptor beta 2)
- ALOX15 (arachidonate 15-lipoxygenase): Potency 5.0119 uM
- AR (androgen receptor): Potency 1.7376 uM; Potency 2.1624 uM; Potency 5.4483 uM; AR Potency (uM) 6.70808 uM
- ATG4B (autophagy related 4B cysteine peptidase)
- BAZ2B (bromodomain adjacent to zinc finger domain 2B): Potency 50.1187 uM
- CACNA1H (calcium voltage-gated channel subunit alpha1 H)
- CASP1 (caspase 1)
- CASP6 (caspase 6)
- CFTR (CF transmembrane conductance regulator)
- CYP19A1 (cytochrome P450 family 19 subfamily A member 1): Potency 5.4316 uM; Potency 6.1131 uM; Potency 10.5909 uM
- CYP3A4 (cytochrome P450 family 3 subfamily A member 4): Potency 15.8489 uM
- DRD1 (dopamine receptor D1)
- EIF4G1 (eukaryotic translation initiation factor 4 gamma 1): Absolute IC50 17.9374 uM
- EIF4H (eukaryotic translation initiation factor 4H)
- ESR1 (estrogen receptor 1): Potency 0.7743 uM; IC50 2.16156 uM; Ratio Potency (uM) 4.61196 uM
- ESR2 (estrogen receptor 2)
- FASN (fatty acid synthase): IC50 5.68 uM; IC50 7.79 uM
- GALK1 (galactokinase 1): Potency 21.1143 uM
- GMNN (geminin DNA replication inhibitor): Potency 0.92 uM; Potency 16.3601 uM
- HCRTR1 (hypocretin receptor 1)
- HPGD (15-hydroxyprostaglandin dehydrogenase): Potency 35.4813 uM
- HSP90AA1 (heat shock protein 90 alpha family class A member 1): AC50_uM 0.77 uM
- HSPA1A (heat shock protein family A (Hsp70) member 1A): IC50 19.2 uM; IC50 19.5 uM
- HSPA8 (heat shock protein family A (Hsp70) member 8): IC50 27.4 uM
- HSPB1 (heat shock protein family B (small) member 1): Ratio Potency (uM) 13.8022 uM; Ratio Potency (uM) 14.3957 uM; Ratio Potency (uM) 52.3463 uM
- HTT (huntingtin): Potency 5.6234 uM
- IDH1 (isocitrate dehydrogenase (NADP(+)) 1): Potency 5.8048 uM
- KAT2A (lysine acetyltransferase 2A): Potency 12.5893 uM
- KCNQ1 (potassium voltage-gated channel subfamily Q member 1)
- KLF5 (KLF transcription factor 5)
- MAPT (microtubule associated protein tau): Potency 19.9526 uM
- MC4R (melanocortin 4 receptor)
- MCL1 (MCL1 apoptosis regulator, BCL2 family member): Absolute IC50 0.86 uM; IC50 14.8332 uM
- MDM2 (MDM2 proto-oncogene)
- MDM4 (MDM4 regulator of p53)
- MITF (melanocyte inducing transcription factor)
- MRGPRX1 (MAS related GPR family member X1)
- NFE2L2 (NFE2 like bZIP transcription factor 2): Potency 6.859 uM; Potency 14.581 uM
- NFKB1 (nuclear factor kappa B subunit 1)
- NLRP1 (NLR family pyrin domain containing 1)
- NLRP3 (NLR family pyrin domain containing 3)
- NOD1 (nucleotide binding oligomerization domain containing 1)
- NPY1R (neuropeptide Y receptor Y1): EC50 9.796 uM
- NPY2R (neuropeptide Y receptor Y2)
- NR2E3 (nuclear receptor subfamily 2 group E member 3)
- PABPC1 (poly(A) binding protein cytoplasmic 1)
- PAFAH2 (platelet activating factor acetylhydrolase 2)
- PAX8 (paired box 8): AC50_uM 3.3 uM
- PLA2G1B (phospholipase A2 group IB)
- PLA2G7 (phospholipase A2 group VII)
- PLK1 (polo like kinase 1): Potency 21.1923 uM
- POLB (DNA polymerase beta): Potency 28.1838 uM
- POLH (DNA polymerase eta): Potency 44.6684 uM
- PPARD (peroxisome proliferator activated receptor delta): Potency 21.8216 uM; Ratio Potency (uM) 61.5015 uM
- PPARG (peroxisome proliferator activated receptor gamma): Ratio Potency (uM) 54.9477 uM
- PPME1 (protein phosphatase methylesterase 1)
- PPP1CA (protein phosphatase 1 catalytic subunit alpha)
- PRKN (parkin RBR E3 ubiquitin protein ligase): Potency 2.8184 uM
- PRNP (prion protein (Kanno blood group))
- PTGER2 (prostaglandin E receptor 2)
- SAE1 (SUMO1 activating enzyme subunit 1)
- SLC12A5 (solute carrier family 12 member 5)
- SLC5A7 (solute carrier family 5 member 7)
- SLC6A3 (solute carrier family 6 member 3)
- SMAD3 (SMAD family member 3): Potency 5.6234 uM
- STAT1 (signal transducer and activator of transcription 1)
- STAT3 (signal transducer and activator of transcription 3)
- STK33 (serine/threonine kinase 33)
- SUMO1 (small ubiquitin like modifier 1): IC50_Mean 5.63 uM
- SUMO2 (small ubiquitin like modifier 2): IC50_Mean 8.49 uM; IC50_Mean 15.8 uM
- TDP1 (tyrosyl-DNA phosphodiesterase 1): Potency 2.5929 uM; Potency 3.2643 uM; Potency 4.2172 uM; Potency 4.7318 uM
- THRB (thyroid hormone receptor beta): Potency 44.6684 uM
- TSHR (thyroid stimulating hormone receptor): Potency 2.1331 uM; Potency 10.0 uM
- UBA2 (ubiquitin like modifier activating enzyme 2)
- UBE2I (ubiquitin conjugating enzyme E2 I)
- USP1 (ubiquitin specific peptidase 1): Potency 31.6228 uM; Potency 79.4328 uM
- USP2 (ubiquitin specific peptidase 2): Potency 3.1623 uM; Potency 5.2119 uM
- VCP (valosin containing protein): IC50 5.488 uM
- VDR (vitamin D receptor): Potency 44.6684 uM

Compound: hexachlorophene
